Compound: PD092190
Species: Homo sapiens
Database: Probes & Drugs

Targets (4):
- ADRA1A (adrenoceptor alpha 1A): cellular pActivity 9.05
- HTR1A (5-hydroxytryptamine receptor 1A): biochemical pActivity 8.7
- HTR2A (5-hydroxytryptamine receptor 2A): cellular pActivity 9.3
- KCNH2 (potassium voltage-gated channel subfamily H member 2): cellular pActivity 6.57
